Organism: Homo sapiens
Source: Harmonizome dataset WikiPathways Pathways 2014
Set type: pathway

Genes (73):
GNRHR, LOC100996758, OPRL1, MC5R, NPY5R, TAC4, MC4R, TSHR, BDKRB2, OXTR, SSTR4, CXCR4, NPY4R, NPY6RP, EDNRB, AGTR1, CXCR2, TACR2, MC3R, CXCR5, FSHR, SSTR2, MC2R, CCKBR, CCR6,
CXCR3, ATP8A1, AGTR2, ACKR1, NTSR2, BDKRB1, AVPR1A, OPRM1, CCR5, OPRK1, GHSR, GRPR, CXCR1, FPR3, TACR1, CCR10, FLJ45513, SSTR5, OPRD1, CCR8, GALR1, SSTR3, MC1R, NMBR, CCR4,
CCKAR, GALR2, LHCGR, CX3CR1, SSTR1, CCR7, TRHR, NPY2R, CCR3, AVPR2, EDNRA, C3AR1, C5AR1, CXCR6, AVPR1B, TACR3, FPR2, GALR3, NPY1R, CCR1, NTSR1, FPR1, BRS3

Gene list: Peptide GPCRs(Homo sapiens)
Link: http://www.wikipathways.org/instance/WP24_r79999
